Organism: Caenorhabditis elegans
Source: WormBase phenotype annotations

Genes whose perturbation gives this phenotype (28):
- arp-1 (Actin): (RNAi) WBPaper00041129
- arp-11 (Actin-related protein 10): (RNAi) WBPaper00041129
- C32D5.11 (RING-type domain-containing protein): (RNAi) WBPaper00041129
- cap-1 (F-actin-capping protein subunit alpha): (RNAi) WBPaper00041129
- cap-2 (F-actin-capping protein subunit beta): (RNAi) WBPaper00041129
- dhc-1 (Dynein heavy chain, cytoplasmic): (RNAi) WBPaper00041129
- dlc-1 (Dynein light chain 1, cytoplasmic): (RNAi) WBPaper00041129
- dnc-1 (Dynactin subunit 1;Dynein associated protein domain-containing protein): (RNAi) WBPaper00041129
- dnc-2 (putative dynactin subunit 2): (RNAi) WBPaper00041129
- dyci-1 (WD_REPEATS_REGION domain-containing protein): (RNAi) WBPaper00041129
- dylt-1 (DYnein Light chain (Tctex type)): (RNAi) WBPaper00041129
- dyrb-1 (Dynein light chain roadblock): (RNAi) WBPaper00041129
- F25H2.4 (MPN domain-containing protein): (RNAi) WBPaper00041129
- F49C12.12 (DUF1648 domain-containing protein;Ribonuclease kappa): (RNAi) WBPaper00041129
- hpo-34 (Protein kinase domain-containing protein;ZM domain-containing protein): (RNAi) WBPaper00041129
- ifo-1 (Intermediate Filament Organize): (RNAi) WBPaper00041129
- lis-1 (Lissencephaly-1 homolog): (RNAi) WBPaper00041129
- lpin-1 (LNS2/PITP domain-containing protein): (RNAi) WBPaper00041129
- M117.3 (14-3-3 domain-containing protein): (RNAi) WBPaper00041129
- mboa-7 (Membrane-bound acylglycerophosphatidylinositol O-acyltransferase mboa-7): (allele) WBPaper00041372
- nud-1 (Nuclear migration protein nudC): (RNAi) WBPaper00041129
- nud-2 (Protein nud-2): (RNAi) WBPaper00041129
- par-3 (PDZ domain-containing protein;Partitioning defective protein 3): (RNAi) WBPaper00041129
- par-5 (14-3-3 domain-containing protein;14-3-3-like protein 1): (RNAi) WBPaper00041129
- par-6 (Partitioning defective protein 6): (RNAi) WBPaper00041129
- rfip-1 (FIP-RBD domain-containing protein): (RNAi) WBPaper00041129
- unc-116 (Kinesin heavy chain): (RNAi) WBPaper00041129
- ZC262.7 (Kinesin motor domain-containing protein): (RNAi) WBPaper00041129

Phenotype: early endosome localization variant
Any variation in the subcellular localization of membrane bound organelles, known as early endosomes,  that traffic material from endocytic vesicles (having recently internalized portions of the cell's plasma membrane) to internal compartments of the cell, such as recycling endosomes, late endosomes, or the Golgi apparatus, compared to control.
Identifier: WBPhenotype:0002106
Parent terms: is a endosome localization variant
